# mitotic DNA damage checkpoint signaling

Organism: Homo sapiens
Source: Harmonizome dataset GO Biological Process Annotations 2025
Set type: biological process
Association: gene-biological process associations from curated gene annotations
Measurement: association by literature curation

Genes (60):
BRCA1, SDE2, CDK1, TAOK2, PLK1, RPS27L, FZR1, BRCC3, EME2, HUS1, STK33, EME1, GDNF, BABAM2, TAOK1, ABRAXAS1, DONSON, PRKDC, MUC1, RFWD3, CHEK2, RAD9B, MRNIP, ARTN, DGKZ,
UIMC1, CDK2, ATM, TRIM39, FANCD2, MUS81, TOPBP1, CHEK1, CCND1, BLM, MDC1, CDPF1, TAOK3, RINT1, CLSPN, NOP53, FOXN3, CDK5RAP3, DTL, TIPIN, TICRR, ZNF367, FBXO31, TRIAP1, MRE11,
POLR1B, RAD17, BRSK1, WAC, RAD9A, NEK11, HUS1B, TP53, BABAM1, ZNF830

Link: http://amigo.geneontology.org/amigo/term/GO:0044773
